Gene list: casr
Organism: Homo sapiens
Source: Harmonizome dataset GeneRIF Biological Term Annotations
Set type: biological term
Association: gene-biological term associations from literature-supported statements describing functions of genes
Measurement: association by literature curation
calcium-sensing receptor. The protein encoded by this gene is a G protein-coupled receptor that is expressed in the parathyroid hormone (PTH)-producing chief cells of the parathyroid gland, and the cells lining the kidney tubule. It senses small changes in circulating calcium concentration and couples this information to intracellular signaling pathways that modify PTH secretion or renal cation handling, thus this protein plays an essential role in maintaining mineral ion homeostasis. Mutations in this gene cause familial hypocalciuric hypercalcemia, familial, isolated hypoparathyroidism, and neonatal severe primary hyperparathyroidism. [provided by RefSeq, Jul 2008] (NCBI Entrez Gene Database, 846)

Genes (33):
CYP2R1, CYP24A1, RAMP1, CDC73, ARRB1, TRPC6, PTGS2, MEN1, IL6, RET, LCT, STAT3, AP2S1, SP3, RXRA, TMED2, NLRP3, CYTH2, GPRC6A, SP1, ROR2, CDH1, BIRC5, CTNNB1, VDR,
STAT1, TRPC3, BRCA1, SPINK1, CDX2, CASR, TYMS, GC
